# Brain - Anterior Cingulate Cortex (BA24) Male 60-69

Organism: Homo sapiens
Source: Enrichr library GTEx Tissues V8 2023
Set type: genes expressed above or below average in a tissue or tissue sample
Resource: https://gtexportal.org/home/

Up-regulated or higher (100):
- ADCY2 (adenylate cyclase 2)
- APC (APC regulator of Wnt signaling pathway)
- ARL6IP1 (ARL6 interacting reticulophagy regulator 1)
- ASIC2 (acid sensing ion channel subunit 2)
- BRSK1 (BR serine/threonine kinase 1)
- BTBD2 (BTB domain containing 2)
- C1QL3 (complement C1q like 3)
- C2CD4C (C2 calcium dependent domain containing 4C)
- CA11 (carbonic anhydrase 11 (inactive))
- CACNG5 (calcium voltage-gated channel auxiliary subunit gamma 5)
- CAMK2A (calcium/calmodulin dependent protein kinase II alpha)
- CAMK2N1 (calcium/calmodulin dependent protein kinase II inhibitor 1)
- CASKIN1 (CASK interacting protein 1)
- CCK (cholecystokinin)
- CREG2 (cellular repressor of E1A stimulated genes 2)
- CSPG5 (chondroitin sulfate proteoglycan 5)
- CTNNA2 (catenin alpha 2)
- CTNND2 (catenin delta 2)
- DEAF1 (DEAF1 transcription factor)
- DGKZ (diacylglycerol kinase zeta)
- DLX1 (distal-less homeobox 1)
- DOK6 (docking protein 6)
- DRD5 (dopamine receptor D5)
- ELFN2 (extracellular leucine rich repeat and fibronectin type III domain containing 2)
- ERC2 (ELKS/RAB6-interacting/CAST family member 2)
- FAM107A (family with sequence similarity 107 member A)
- FAM163B (family with sequence similarity 163 member B)
- FAM81A (family with sequence similarity 81 member A)
- FBXO41 (F-box protein 41)
- FEZF2 (FEZ family zinc finger 2)
- FOXG1 (forkhead box G1)
- FXYD7 (FXYD domain containing ion transport regulator 7)
- GABRA2 (gamma-aminobutyric acid type A receptor subunit alpha2)
- GABRA3 (gamma-aminobutyric acid type A receptor subunit alpha3)
- GAD1 (glutamate decarboxylase 1)
- GAP43 (growth associated protein 43)
- GPM6A (glycoprotein M6A)
- GRIN3A (glutamate ionotropic receptor NMDA type subunit 3A)
- HSD11B1L (hydroxysteroid 11-beta dehydrogenase 1 like)
- IDS (iduronate 2-sulfatase)
- JPH3 (junctophilin 3)
- KCNC2 (potassium voltage-gated channel subfamily C member 2)
- KCNN1 (potassium calcium-activated channel subfamily N member 1)
- KCTD16 (potassium channel tetramerization domain containing 16)
- KIF1A (kinesin family member 1A)
- KIF5A (kinesin family member 5A)
- LHX2 (LIM homeobox 2)
- LIMK1 (LIM domain kinase 1)
- LMO4 (LIM domain only 4)
- MAP1A (microtubule associated protein 1A)
- MAP2 (microtubule associated protein 2)
- MAP3K10 (mitogen-activated protein kinase kinase kinase 10)
- MAPK8IP2 (mitogen-activated protein kinase 8 interacting protein 2)
- MCF2L2 (MCF.2 cell line derived transforming sequence-like 2)
- MEIS3 (Meis homeobox 3)
- MPPED1 (metallophosphoesterase domain containing 1)
- MYRIP (myosin VIIA and Rab interacting protein)
- NANOS3 (nanos C2HC-type zinc finger 3)
- NCAN (neurocan)
- NCS1 (neuronal calcium sensor 1)
- NPTXR (neuronal pentraxin receptor)
- NR2E1 (nuclear receptor subfamily 2 group E member 1)
- NRG3 (neuregulin 3)
- NRSN1 (neurensin 1)
- NSMF (NMDA receptor synaptonuclear signaling and neuronal migration factor)
- NTRK2 (neurotrophic receptor tyrosine kinase 2)
- OLFM1 (olfactomedin 1)
- OSTN (osteocrin)
- PACSIN1 (protein kinase C and casein kinase substrate in neurons 1)
- PALM (paralemmin)
- PHF24 (PHD finger protein 24)
- PLPPR5 (phospholipid phosphatase related 5)
- PTER (phosphotriesterase related)
- RAB6B (RAB6B, member RAS oncogene family)
- RAPGEF4 (Rap guanine nucleotide exchange factor 4)
- RNF182 (ring finger protein 182)
- RUNDC3A (RUN domain containing 3A)
- SCG3 (secretogranin III)
- SERPINI1 (serpin family I member 1)
- SFXN5 (sideroflexin 5)
- SHANK1 (SH3 and multiple ankyrin repeat domains 1)
- SHC3 (SHC adaptor protein 3)
- SLC17A7 (solute carrier family 17 member 7)
- SLC25A18 (solute carrier family 25 member 18)
- SLC35F1 (solute carrier family 35 member F1)
- SLC39A12 (solute carrier family 39 member 12)
- SLC6A1 (solute carrier family 6 member 1)
- SMIM10L2A (small integral membrane protein 10 like 2A)
- SNCB (synuclein beta)
- SNPH (syntaphilin)
- STOX1 (storkhead box 1)
- STUM (stum, mechanosensory transduction mediator homolog)
- SYN1 (synapsin I)
- SYN2 (synapsin II)
- SYT17 (synaptotagmin 17)
- TAGLN3 (transgelin 3)
- TFPT (TCF3 fusion partner)
- TNR (tenascin R)
- TSPOAP1 (TSPO associated protein 1)
- WSB2 (WD repeat and SOCS box containing 2)
